ERF (ETS2 repressor factor)
Homo sapiens, ChEA3, ARCHS4 co-expression library

Content: the 300 genes whose expression follows the factor's most closely across public RNA-seq samples

Co-expressed genes (300):
U2AF2, NACC1, CIC, SCAF1, SCRIB, PRRC2A, INTS1, HNRNPUL1, PRKCSH, ZNF865, PRR12, SLC4A2, TRAF7, ZNF598, PCNX3, BAG6, AKT1S1, FBXL19, BCL9L, ARHGDIA, CENPB, HNRNPL, INPPL1, TRIM28, TAOK2,
GNB2, UPF1, TNRC18, ACTN4, NCOR2, FBRS, KLF16, MOGS, SF3A2, TMEM259, CLUH, STRN4, GANAB, RAVER1, RAB35, ZNF787, MAZ, ATN1, NELFB, IRAK1, LMNB2, HDGF, PPP6R1, SLC2A4RG, REXO1,
ANKRD52, ARFGAP1, ATXN7L3, SZRD1, PBX2, FBRSL1, CARM1, SYMPK, CAPN15, IRF2BP1, HCFC1, PTPN23, AKT1, ZC3H7B, KDM5C, CSNK1G2, ZDHHC8, MGAT4B, SNRNP70, PRPF19, ATXN2L, SH3GL1, SMG5, EIF4G1, MTA1,
ZNF512B, LASP1, PLXNB2, KMT2B, CHERP, DVL1, VARS1, DCAF15, PKN1, PIEZO1, SDF4, EEF2, LZTS2, MAFK, BTBD2, AGRN, DAZAP1, GATAD2A, SUPT6H, SART1, CAPNS1, CPSF1, GSK3A, SF1, SKI,
PPP1R9B, SEPTIN9, MINK1, OGFR, TFE3, RAB5C, PPP1R12C, ANAPC2, GIPC1, RPS6KA4, SBNO2, CNOT12, MLLT1, PTPA, WIZ, NIBAN2, ACIN1, RAI1, APH1A, ATAD3A, TKT, GRINA, PTMS, SH3BP5L, EPHB4,
ABL1, DNM2, POM121, PLCB3, CLPTM1, BCAR1, MTA2, CDC42EP1, MYH9, INF2, USP5, CIZ1, PGAP6, REPIN1, SACK1H, LRRC59, CNOT3, FSCN1, INCENP, PES1, SBF1, HIRA, UBALD1, SEC16A, FLNA,
RAB1B, NDOR1, UBTF, GCN1, MED25, ZMIZ2, PXN, YKT6, NFE2L1, PSMD3, PHRF1, CLASRP, SREBF2, NCLN, CHPF2, MAP2K2, MAP3K11, HNRNPUL2-BSCL2, NUCB1, SELENON, RANGAP1, LENG8, ZBTB7B, LRP5, POLRMT,
NOP9, ZNF768, CEP170B, UBE2M, MYBBP1A, LRFN4, CSNK1D, ZYX, NEURL4, PNPLA6, BAX, TAF15, SREBF1, PKD1P1, PLEC, SETD1A, CTDNEP1, PRKACA, BOP1, UBA1, MYO1C, ISY1-RAB43, MARK2, XAB2, PKM,
GIT1, FKBP10, NDST1, PIK3R2, INO80E, FLII, MAP7D1, ARHGEF2, CPSF7, DAPK3, SENP3, DHX37, LSM14B, RNF40, DVL3, SRRM2, SRRT, RECQL4, CCAR2, AP1S1, CLCN7, KMT2D, ZDHHC5, CDC42BPB, SF3A1,
ULK1, TCF3, TELO2, EPN1, SLC39A7, ERGIC1, SLC12A4, SRCAP, ILF3, HDAC7, RAD23B, SLC7A1, SEC61A1, P4HB, LMF2, TMEM184B, PITPNM1, NECTIN2, AP3D1, FUS, TMEM63B, DDX54, STK11, YBX1, LONP1,
ZNF777, SYDE1, LAMA5, SIX5, BLTP2, EIF3B, TBC1D9B, ARF3, BSG, HSF1, SLC1A5, TOR4A, GALNT2, CANT1, GNB1, LAMP1, AP2A1, PHC2, TTYH3, ADAM15, GTF3C1, DHX34, GIGYF1, NOC2L, G6PD,
ARHGAP23, UBQLN4, GNAI2, CHMP4B, DUS1L, HDLBP, HNRNPAB, PLCG1, TSSK5P, FGFRL1, POLD1, LRP10, SCYL1, NHSL3, ZFAND3, LDB1, USP19, SORBS3, SRF, COL18A1, CCDC71, VASP, KIF1C, RRBP1, FAM168B
